Organism: Rattus norvegicus
Source: Rat Genome Database disease ontology annotations
Evidence codes: ISO sequence orthology; ISS sequence or structural similarity

Genes annotated directly (33):
- Ndufs7 (NADH:ubiquinone oxidoreductase core subunit S7): ISO from ClinVar
- Rmnd1 (required for meiotic nuclear division 1 homolog): ISO from ClinVar PMID:24033266
- Ndufa13 (NADH:ubiquinone oxidoreductase subunit A13): ISO from ClinVar PMID:25741868
- Ndufb3 (NADH:ubiquinone oxidoreductase subunit B3): ISO from ClinVar PMID:22277967
- Ndufaf6 (NADH:ubiquinone oxidoreductase complex assembly factor 6): ISO from ClinVar PMID:28492532
- Ndufv1 (NADH:ubiquinone oxidoreductase core subunit V1): ISO from ClinVar PMID:17576681
- Ndufs1 (NADH:ubiquinone oxidoreductase core subunit S1): ISO PMID:11349233; ISO from ClinVar PMID:25741868
- Ndufs2 (NADH:ubiquinone oxidoreductase core subunit S2): ISO from ClinVar PMID:17576681
- Ndufs3 (NADH:ubiquinone oxidoreductase core subunit S3): ISO from ClinVar PMID:14729820
- Ndufa1 (NADH:ubiquinone oxidoreductase subunit A1): ISS from MouseDO
- Ndufaf1 (NADH:ubiquinone oxidoreductase complex assembly factor 1): ISO from ClinVar PMID:25741868
- Ndufa11 (NADH:ubiquinone oxidoreductase subunit A11): ISO from ClinVar PMID:28492532
- Ndufs6 (NADH:ubiquinone oxidoreductase subunit S6): ISO from ClinVar PMID:15372108; ISS from MouseDO
- Ndufs8 (NADH:ubiquinone oxidoreductase core subunit S8): ISO from ClinVar PMID:28492532
- mt-Nd2: ISO from ClinVar PMID:32906214
- Ndufb11 (NADH:ubiquinone oxidoreductase subunit B11): ISO from ClinVar PMID:25741868
- Ndufaf5 (NADH:ubiquinone oxidoreductase complex assembly factor 5): ISO from ClinVar PMID:16199547
- Ndufaf4 (NADH:ubiquinone oxidoreductase complex assembly factor 4): ISO from ClinVar PMID:25741868
- mt-Nd4: ISO from ClinVar PMID:12707444
- Nubpl: ISO from ClinVar PMID:24033266
- Ndufb10 (NADH:ubiquinone oxidoreductase subunit B10): ISO from ClinVar PMID:25741868
- mt-Nd1: ISO from ClinVar PMID:25741868
- Serac1 (serine active site containing 1): ISO from ClinVar PMID:24033266
- Ndufaf3 (NADH:ubiquinone oxidoreductase complex assembly factor 3): ISO from ClinVar PMID:19463981
- Aifm1 (apoptosis inducing factor, mitochondria associated 1): ISS from MouseDO
- Acad9 (acyl-CoA dehydrogenase family, member 9): ISO from ClinVar PMID:20816094
- Foxred1 (FAD-dependent oxidoreductase domain containing 1): ISO from ClinVar PMID:22200994
- Ndufv2 (NADH:ubiquinone oxidoreductase core subunit V2): ISO from ClinVar
- Ndufaf2 (NADH:ubiquinone oxidoreductase complex assembly factor 2): ISO from ClinVar PMID:16200211
- mt-Nd3: ISO from ClinVar PMID:11456298
- Ndufa10 (NADH:ubiquinone oxidoreductase subunit A10): ISO from ClinVar PMID:25741868
- Tmem126b (transmembrane protein 126B): ISO from ClinVar PMID:25741868
- Ndufs4 (NADH:ubiquinone oxidoreductase subunit S4): ISO from CTD; ISO from ClinVar PMID:19364667; ISS from MouseDO

Further genes annotated to more specific terms (22):
- Cplane1 (ciliogenesis and planar polarity effector complex subunit 1)
- Dnajc30 (DnaJ heat shock protein family (Hsp40) member C30)
- Cep290 (centrosomal protein 290)
- Ndufc2 (NADH:ubiquinone oxidoreductase subunit C2)
- Ndufa2 (NADH:ubiquinone oxidoreductase subunit A2)
- Serpina1 (serpin family A member 1)
- Slc25a10 (solute carrier family 25 member 10)
- Timmdc1
- Ndufa12 (NADH:ubiquinone oxidoreductase subunit A12)
- Ndufb8 (NADH:ubiquinone oxidoreductase subunit B8)
- Ikzf5 (IKAROS family zinc finger 5)
- Nrap (nebulin-related anchoring protein)
- Ndufaf8 (NADH:ubiquinone oxidoreductase complex assembly factor 8)
- Ndufa6 (NADH:ubiquinone oxidoreductase subunit A6)
- Pex6 (peroxisomal biogenesis factor 6)
- Tcirg1 (T-cell immune regulator 1, ATPase H+ transporting V0 subunit A3)
- Ndufb7 (NADH:ubiquinone oxidoreductase subunit B7)
- Ndufb9 (NADH:ubiquinone oxidoreductase subunit B9)
- Mybpc3 (myosin binding protein C3)
- Ndufa9 (NADH:ubiquinone oxidoreductase subunit A9)
- Mtfmt
- Cc2d2a (coiled-coil and C2 domain containing 2A)

Disease: mitochondrial complex I deficiency
A mitochondrial metabolism disease characterized by a wide range of manifestations including marked and often fatal lactic acidosis, cardiomyopathy, leukoencephalopathy, pure myopathy and hepatopathy with tubulopathy. Among the numerous clinical phenotypes observed are Leigh syndrome, Leber hereditary optic neuropathy and MELAS syndrome. It can have material basis in mutations in multiple different genes, both nuclear-encoded and mitochondrial-encoded.
Identifier: DOID:0060536
Synonyms: deficiency of mitochondrial NADH dehydrogenase component of complex I; isolated mitochondrial respiratory chain complex I deficiency; isolated NADH-coenzyme Q reductase deficiency; isolated NADH-CoQ reductase deficiency; isolated NADH-ubiquinone reductase deficiency; mitochondrial oxidative phosphorylation disorder
Parent terms: is a mitochondrial metabolism disease
Child terms with annotated genes: nuclear type mitochondrial complex I deficiency (48); mitochondrial type mitochondrial complex I deficiency (1)
